Disease: Glanzmann thrombasthenia 1
Species: Mus musculus
Database: Rat Genome Database disease ontology annotations
Description: A blood coagulation disease characterized by autosomal recessive inheritance of failure of platelet aggregation and absent or diminished clot retraction that has material basis in mutation in the ITGA2B or ITGB3 genes on chromosome 17q21.32.
Identifier: DOID:2219
Synonyms: BDPLT2; deficiency of GP 2b 3a complex; Glanzmann's thrombasthenia; Glanzmann thrombasthenia; Glanzmann Thrombasthenia, Type A; Glycoprotein Complex IIb IIIa, Deficiency Of
Parent terms: is a blood platelet disease; is a Inherited Blood Coagulation Disease
Evidence codes: IAGP association of genotype and phenotype; ISO sequence orthology

Genes annotated directly (4):
- Itga2b (integrin alpha 2b): ISO from CTD; ISO from ClinVar PMID:10607701; ISO PMID:7529063; 3 more
- Spast (spastin): ISO from ClinVar PMID:11015453
- Itgb3 (integrin beta 3): IAGP from MouseDO; ISO from ClinVar PMID:10233432; ISO from CTD PMID:1371279; 2 more
- Itga2 (integrin alpha 2): severity, ISO PMID:14687991
